Disease: Pelvic Organ Prolapse
Species: Homo sapiens
Database: DisGeNET, all sources
UMLS: C0877015
Class: Disease or Syndrome

Score 0.1 to 0.3 (16):
- COL18A1 (collagen type XVIII alpha 1 chain)
- CPE (carboxypeptidase E)
- ZFAT (zinc finger and AT-hook domain containing)
- CRYM (crystallin mu)
- DPP6 (dipeptidyl peptidase like 6)
- PTPRD (protein tyrosine phosphatase receptor type D)
- SLC19A1 (solute carrier family 19 member 1)
- GUCA1C (guanylate cyclase activator 1C)
- STAU2 (staufen double-stranded RNA binding protein 2)
- MEG8 (maternally expressed 8, small nucleolar RNA host gene)
- FHAD1 (forkhead associated phosphopeptide binding domain 1)
- ANKS4B (ankyrin repeat and sterile alpha motif domain containing 4B)
- ZFAT-AS1 (ZFAT antisense RNA 1)
- PWRN1 (Prader-Willi region non-protein coding RNA 1)
- LINC01088 (long independently transcribed non-coding RNA 1088)
- CT70 (cancer/testis associated transcript 70)

Score below 0.1, mostly text-mined (103):
- FBLN5 (fibulin 5)
- COL3A1 (collagen type III alpha 1 chain)
- LOXL1 (lysyl oxidase like 1)
- ELN (elastin)
- ESR1 (estrogen receptor 1)
- MMP1 (matrix metallopeptidase 1)
- LAMC1 (laminin subunit gamma 1)
- MMP9 (matrix metallopeptidase 9)
- BCL2 (BCL2 apoptosis regulator)
- BMP1 (bone morphogenetic protein 1)
- DCN (decorin)
- IL6 (interleukin 6)
- LUM (lumican)
- MMP2 (matrix metallopeptidase 2)
- MMP3 (matrix metallopeptidase 3)
- MAPK3 (mitogen-activated protein kinase 3)
- CNOT8 (CCR4-NOT transcription complex subunit 8)
- MFN2 (mitofusin 2)
- MMRN1 (multimerin 1)
- POPDC2 (popeye domain cAMP effector 2)
- POPDC3 (popeye domain cAMP effector 3)
- MLST8 (MTOR associated protein MLST8)
- PYDC2 (pyrin domain containing 2)
- PYDC5 (pyrin domain containing 5)
- ACTB (actin beta)
- ACTG1 (actin gamma 1)
- ACTG2 (actin gamma 2, smooth muscle)
- PARP1 (poly(ADP-ribose) polymerase 1)
- ADRB3 (adrenoceptor beta 3)
- ABCC6 (ATP binding cassette subfamily C member 6)
- ATF3 (activating transcription factor 3)
- BAD (BCL2 associated agonist of cell death)
- BAX (BCL2 associated X, apoptosis regulator)
- BGN (biglycan)
- BNIP3 (BCL2 interacting protein 3)
- CALD1 (caldesmon 1)
- CAPG (capping actin protein, gelsolin like)
- CASP3 (caspase 3)
- CASP9 (caspase 9)
- CCK (cholecystokinin)
- CDKN2A (cyclin dependent kinase inhibitor 2A)
- COL1A1 (collagen type I alpha 1 chain)
- COL4A2 (collagen type IV alpha 2 chain)
- COL5A1 (collagen type V alpha 1 chain)
- CS (citrate synthase)
- CTNNB1 (catenin beta 1)
- DES (desmin)
- ECM1 (extracellular matrix protein 1)
- EPHB2 (EPH receptor B2)
- ESR2 (estrogen receptor 2)
- FOXC1 (forkhead box C1)
- FLT4 (fms related receptor tyrosine kinase 4)
- FMOD (fibromodulin)
- GABPA (GA binding protein transcription factor subunit alpha)
- GPX1 (glutathione peroxidase 1)
- HIF1A (hypoxia inducible factor 1 subunit alpha)
- HOXA11 (homeobox A11)
- ITGB1 (integrin subunit beta 1)
- ITGB3 (integrin subunit beta 3)
- KCNA5 (potassium voltage-gated channel subfamily A member 5)
- LGALS1 (galectin 1)
- LOX (lysyl oxidase)
- MARK3 (microtubule affinity regulating kinase 3)
- CD46 (CD46 molecule)
- MMP10 (matrix metallopeptidase 10)
- MSX2 (msh homeobox 2)
- NFE2L1 (NFE2 like bZIP transcription factor 1)
- NFE2L2 (NFE2 like bZIP transcription factor 2)
- NRF1 (nuclear respiratory factor 1)
- PAK3 (p21 (RAC1) activated kinase 3)
- PGR (progesterone receptor)
- SERPINA1 (serpin family A member 1)
- PI3 (peptidase inhibitor 3)
- PLA2G2A (phospholipase A2 group IIA)
- MAPK1 (mitogen-activated protein kinase 1)
- PRSS3 (serine protease 3)
- PTGS2 (prostaglandin-endoperoxide synthase 2)
- SHBG (sex hormone binding globulin)
- SNAI2 (snail family transcriptional repressor 2)
- SULT2A1 (sulfotransferase family 2A member 1)
- TCF21 (transcription factor 21)
- TFAM (transcription factor A, mitochondrial)
- TGFB1 (transforming growth factor beta 1)
- THBS1 (thrombospondin 1)
- TNXB (tenascin XB)
- TOP2A (DNA topoisomerase II alpha)
- TPM1 (tropomyosin 1)
- COL14A1 (collagen type XIV alpha 1 chain)
- VIM (vimentin)
- PKD2L1 (polycystin 2 like 1, transient receptor potential cation channel)
- ARHGEF1 (Rho guanine nucleotide exchange factor 1)
- KL (klotho)
- EIF1 (eukaryotic translation initiation factor 1)
- PPARGC1A (PPARG coactivator 1 alpha)
- CHPT1 (choline phosphotransferase 1)
- RXFP1 (relaxin family peptide receptor 1)
- WNK1 (WNK lysine deficient protein kinase 1)
- CORO7 (coronin 7)
- DHDDS (dehydrodolichyl diphosphate synthase subunit)
- LOXL4 (lysyl oxidase like 4)
- NKX2-3 (NK2 homeobox 3)
- HOXA11-AS (HOXA11 antisense RNA)
- COPD (Pulmonary disease, chronic obstructive, severe early-onset)
